# Hpv infection

Organism: Homo sapiens
Source: miEAA, MNDR precursor

microRNAs (408):
hsa-mir-646, hsa-mir-1224, hsa-mir-15a, hsa-mir-132, hsa-mir-767, hsa-mir-582, hsa-mir-23a, hsa-mir-361, hsa-mir-151b, hsa-mir-323b, hsa-mir-411, hsa-mir-191, hsa-mir-370, hsa-mir-210, hsa-mir-31, hsa-mir-21, hsa-mir-198, hsa-mir-517a, hsa-mir-648, hsa-mir-520d, hsa-mir-625, hsa-mir-671, hsa-mir-379, hsa-mir-302f, hsa-mir-202,
hsa-mir-650, hsa-mir-935, hsa-mir-598, hsa-mir-1271, hsa-mir-885, hsa-mir-325, hsa-mir-511, hsa-mir-519d, hsa-mir-658, hsa-mir-629, hsa-mir-544a, hsa-mir-557, hsa-mir-1258, hsa-let-7d, hsa-mir-122, hsa-mir-595, hsa-mir-619, hsa-mir-451b, hsa-mir-1202, hsa-mir-647, hsa-mir-409, hsa-mir-365a, hsa-mir-1246, hsa-mir-638, hsa-mir-130a,
hsa-mir-494, hsa-mir-548b, hsa-mir-520f, hsa-mir-1260a, hsa-mir-642b, hsa-mir-488, hsa-mir-944, hsa-mir-34a, hsa-mir-505, hsa-mir-769, hsa-mir-2110, hsa-mir-208b, hsa-mir-106a, hsa-let-7e, hsa-mir-363, hsa-mir-362, hsa-mir-384, hsa-mir-659, hsa-mir-483, hsa-mir-490, hsa-mir-199b, hsa-mir-302e, hsa-mir-134, hsa-mir-204, hsa-mir-502,
hsa-mir-1207, hsa-mir-495, hsa-mir-297, hsa-mir-193b, hsa-mir-508, hsa-mir-339, hsa-mir-125a, hsa-mir-181d, hsa-mir-500b, hsa-mir-520b, hsa-mir-567, hsa-mir-1273c, hsa-mir-20b, hsa-let-7b, hsa-mir-642a, hsa-mir-340, hsa-mir-1297, hsa-mir-451a, hsa-mir-323a, hsa-mir-141, hsa-mir-519b, hsa-mir-22, hsa-mir-616, hsa-mir-376c, hsa-mir-302b,
hsa-mir-147a, hsa-mir-381, hsa-mir-345, hsa-mir-136, hsa-mir-630, hsa-mir-1181, hsa-mir-1227, hsa-let-7g, hsa-mir-1179, hsa-mir-518b, hsa-mir-497, hsa-mir-449b, hsa-mir-181c, hsa-mir-652, hsa-mir-222, hsa-mir-150, hsa-mir-374b, hsa-mir-520h, hsa-mir-503, hsa-mir-365b, hsa-mir-603, hsa-mir-335, hsa-mir-1249, hsa-mir-99a, hsa-mir-1471,
hsa-mir-527, hsa-mir-30e, hsa-mir-545, hsa-mir-589, hsa-mir-92b, hsa-mir-3940, hsa-mir-26b, hsa-mir-601, hsa-mir-25, hsa-mir-1293, hsa-mir-378i, hsa-mir-3186, hsa-mir-570, hsa-mir-499b, hsa-mir-193a, hsa-mir-510, hsa-mir-542, hsa-mir-2861, hsa-mir-221, hsa-mir-501, hsa-mir-524, hsa-mir-513b, hsa-mir-152, hsa-mir-421, hsa-mir-302c,
hsa-mir-1183, hsa-mir-1231, hsa-mir-30b, hsa-mir-296, hsa-mir-506, hsa-mir-216a, hsa-mir-148a, hsa-mir-375, hsa-mir-449a, hsa-mir-627, hsa-mir-367, hsa-mir-151a, hsa-mir-591, hsa-mir-657, hsa-mir-519e, hsa-mir-378f, hsa-mir-32, hsa-mir-1322, hsa-mir-493, hsa-mir-376b, hsa-mir-190a, hsa-mir-369, hsa-mir-489, hsa-mir-1256, hsa-mir-182,
hsa-mir-569, hsa-mir-195, hsa-mir-187, hsa-mir-485, hsa-mir-617, hsa-mir-422a, hsa-mir-572, hsa-mir-146a, hsa-mir-301b, hsa-mir-30a, hsa-mir-18b, hsa-mir-215, hsa-mir-1301, hsa-mir-145, hsa-mir-378c, hsa-mir-93, hsa-mir-320a, hsa-mir-130b, hsa-mir-614, hsa-mir-610, hsa-mir-532, hsa-mir-192, hsa-mir-564, hsa-mir-27a, hsa-mir-1827,
hsa-mir-410, hsa-mir-330, hsa-mir-584, hsa-mir-154, hsa-mir-425, hsa-mir-337, hsa-mir-484, hsa-mir-600, hsa-mir-3196, hsa-mir-139, hsa-mir-622, hsa-mir-574, hsa-mir-4306, hsa-mir-1245a, hsa-mir-190b, hsa-mir-184, hsa-mir-148b, hsa-mir-938, hsa-mir-299, hsa-mir-448, hsa-mir-507, hsa-mir-590, hsa-mir-933, hsa-mir-19a, hsa-mir-526b,
hsa-mir-29a, hsa-mir-519c, hsa-mir-433, hsa-mir-593, hsa-mir-300, hsa-mir-592, hsa-mir-371a, hsa-mir-423, hsa-mir-1909, hsa-mir-383, hsa-mir-328, hsa-mir-29c, hsa-mir-718, hsa-mir-1299, hsa-mir-663b, hsa-mir-760, hsa-mir-498, hsa-mir-518c, hsa-mir-10a, hsa-mir-765, hsa-mir-206, hsa-mir-518f, hsa-mir-374a, hsa-mir-711, hsa-mir-431,
hsa-mir-223, hsa-mir-1229, hsa-mir-200a, hsa-mir-298, hsa-mir-185, hsa-mir-142, hsa-mir-135b, hsa-mir-491, hsa-mir-487b, hsa-mir-499a, hsa-mir-324, hsa-mir-342, hsa-mir-548c, hsa-mir-211, hsa-mir-504, hsa-mir-200c, hsa-mir-33a, hsa-mir-1228, hsa-mir-571, hsa-mir-766, hsa-mir-544b, hsa-mir-518e, hsa-mir-1180, hsa-mir-635, hsa-mir-155,
hsa-mir-137, hsa-mir-326, hsa-mir-596, hsa-mir-520g, hsa-mir-217, hsa-mir-525, hsa-mir-624, hsa-mir-99b, hsa-mir-640, hsa-mir-98, hsa-mir-146b, hsa-mir-655, hsa-mir-602, hsa-mir-636, hsa-mir-612, hsa-mir-28, hsa-mir-637, hsa-mir-632, hsa-mir-599, hsa-mir-454, hsa-mir-1247, hsa-mir-561, hsa-mir-133b, hsa-mir-1275, hsa-mir-3151,
hsa-mir-147b, hsa-mir-188, hsa-mir-33b, hsa-mir-551a, hsa-mir-1236, hsa-mir-942, hsa-mir-621, hsa-mir-126, hsa-let-7i, hsa-mir-633, hsa-mir-520c, hsa-mir-149, hsa-mir-1915, hsa-mir-378g, hsa-mir-106b, hsa-mir-1303, hsa-mir-424, hsa-mir-212, hsa-mir-200b, hsa-mir-661, hsa-mir-513c, hsa-mir-1469, hsa-mir-577, hsa-mir-10b, hsa-mir-1245b,
hsa-mir-140, hsa-mir-583, hsa-mir-302a, hsa-mir-1305, hsa-mir-452, hsa-mir-382, hsa-mir-520e, hsa-mir-539, hsa-mir-143, hsa-mir-127, hsa-mir-517c, hsa-mir-100, hsa-mir-23b, hsa-mir-450b, hsa-mir-520a, hsa-mir-20a, hsa-mir-3163, hsa-mir-320e, hsa-mir-1266, hsa-mir-30d, hsa-mir-378a, hsa-mir-668, hsa-mir-675, hsa-mir-373, hsa-mir-628,
hsa-mir-34b, hsa-mir-663a, hsa-mir-4257, hsa-mir-660, hsa-mir-605, hsa-mir-96, hsa-mir-17, hsa-mir-196b, hsa-mir-144, hsa-mir-216b, hsa-mir-523, hsa-mir-487a, hsa-mir-1234, hsa-mir-338, hsa-mir-1323, hsa-mir-107, hsa-mir-874, hsa-mir-15b, hsa-mir-197, hsa-mir-378h, hsa-mir-455, hsa-mir-492, hsa-mir-346, hsa-mir-378b, hsa-mir-214,
hsa-let-7c, hsa-mir-18a, hsa-mir-186, hsa-mir-500a, hsa-mir-372, hsa-mir-1296, hsa-mir-873, hsa-mir-378e, hsa-mir-522, hsa-mir-224, hsa-mir-654, hsa-mir-708, hsa-mir-758, hsa-mir-331, hsa-mir-208a, hsa-mir-552, hsa-mir-301a, hsa-mir-34c, hsa-mir-615, hsa-mir-611, hsa-mir-183, hsa-mir-922, hsa-mir-27b, hsa-mir-2355, hsa-mir-3148,
hsa-mir-575, hsa-mir-429, hsa-mir-377, hsa-mir-302d, hsa-mir-744, hsa-mir-608, hsa-mir-662, hsa-mir-449c
